Organism: Homo sapiens
Source: ChEA3 tissue library, liver
Content: genes co-expressed with the factor in samples of this tissue

Co-expressed genes (300):
PRDX3P3 MICOS10P2 OR7E149P CTB-60B18.22 CTB-60B18.23 CHCHD3P2 CTB-60B18.6 RP11-726G23.11 FGF2 HSPD1P21 CPNE6 CEACAMP8 SCRN1 CHPF2 HMGN2P10 RNF225 CBARP CGB7 OR2AG2 RP11-678G14.5 NACAD AC009237.16 HBEGF AC092421.1 TAGLN3
FOXL1 CD248 CALU ITGB1 ZNF469 PLAU CTRB2 NPPC IFNWP19 DEFB103A CEACAMP7 CERCAM TEAD3 SLC9A1 GREM1 ARHGAP23 MARVELD1 SEMA7A ARCN1 ADAM9 RP11-529A4.4 LRP11 MUC4 PRR35 MB21D2
NIPAL3 IFNA8 CTF1 NIBAN2 AGRN DEFB103B AC069513.1 RP11-989E6.13 POU3F1 TRIM62 GNB1 RGMB UBASH3B RP6-99M1.1 RAB11FIP5 OVCH2 SCN5A VN1R93P BCL9L TMEM43 RECK LIMK1 CLSTN1 PLXNA1 RP11-432M8.20
PTK7 TCF3 AHNAK WWTR1 CFAP184 RP11-598D12.4 AC008522.1 GPR107 FOSL1 SCGB1D5P DUSP7 GJA3 CCND1 TRIM32 MAP6D1 RP13-122B23.9 NTF4 VGLL1 NHSL3 AC009237.17 AC009238.7 YWHAG RP11-411B10.5 MYOF CHST3
ACTN1 FOXD1 CD109 IFNE LL22NC03-22A12.12 IL12A AWAT1 IVL SERTAD4 NID2 AC103563.7 PRAG1 FKBP9 TIMP3 ALCAM ASAP2 SPINT3 ECE1 LAYN IGHVII-26-2 CORO2B BMP1 EPN2 GNA12 RPS6KA4
QSOX1 RP11-466G12.2 MTND5P31 PCDHGA11 SUN1 AC126544.4 AIF1L SPEG RP1-305B16.3 PEA15 ZNF229 RP11-331F4.4 NCDN PCDHGB5 OR7E62P DUSP4 EPHB2 SKI HDLBP SV2A P3H3 KRABD1 MGAT5 YKT6 SMAD3
KRTAP1-5 B3GNT9 COL5A1 S100A2 LUZP1 PAM THBS3 FSCN2 PALLD MAP7D1 AFAP1 CDON TUFT1 MICAL2 MTCL3 TRAM2 KLHL40 SEMA3C RP11-407A16.1 ATP2B4 MOXD1 NOG SFRP1 OR5H14 SERPINB2
ANXA1 TRHDE NRK FBN1 C22orf23 TBX18 INA DCTN1 PIANP CCDC80 PLCB3 CTB-14A14.2 PLPPR4 OR51A9P LRRN1 MTND4LP18 RGS20 ECEL1P2 TPM2 HMGA1 KRT17P2 KRT17 ARMCX2 ULBP3 GPR87
CHST14 SLC7A1 RP1-20N18.10 HNRNPUL2-BSCL2 WNT5A CCDC89 TMTC2 PSMD2 CTC-327F10.1 CPXM2 S1PR3 IL11 C8orf58 AMOTL2 RP11-100G15.7 MYH9 UBTD1 RNF145 PXN EIF4G2 MAP4 AC010904.1 POGLUT3 EXT2 GRHL2
ITPRID2 CLIP3 MEIS3P1 SHANK1 CACNA1B TBX2 TENT5B AC009238.8 SHC3 IRX2 OR7E96P GJC2 CLIP4 KRT17P1 AC004870.5 DBIL5P NIPAL4 ZBTB4 FCHSD1 TNNT3 PRDM8 ZDHHC7 IRX2-DT AC234582.2 FN1
FAM131B VTCN1 MBTPS1 IFNL2 SSTR4 PROM2 ARHGEF17 RAI14 CACNB3 ZBTB47 OR7E91P RNF39 COL12A1 GALNT7 AP2B1 ITGA2 RTL6 RP5-944M2.4 PPP2R3A TMEM240 GLI2 TPM4 RP11-64B16.2 CSRP1 TWSG1
SYNJ2 RP11-791G16.4 CHD3 PLK5 UBE3C CFAP300 PHETA2 CROCCP5 AC009237.11 EFEMP2 IL31RA TOM1L2 SEMA3A RP11-339B21.8 SYNC COL1A2 IL2RA RP11-438L7.3 LAMB3 SYDE1 PRR15 SLC39A13 CUEDC1 RP11-61D1.2 FUT8

Transcription factor: GSX2 (GS homeobox 2)
